gastritis
Rattus norvegicus, Rat Genome Database disease ontology annotations

A stomach disease that is an inflammation of the lining of the stomach.

Identifier: DOID:4029
Synonyms: Gastritides
Parent terms: is a gastroenteritis; is a stomach disease
Child terms with annotated genes: eosinophilic gastroenteritis (6); bacterial gastritis (4); alcoholic gastritis (5); gastric mucosal hypertrophy (1); atrophic gastritis (11)
Evidence codes: IDA direct assay; IEP expression pattern; IMP mutant phenotype; ISO sequence orthology

Genes annotated directly (19):
- Nfasc (neurofascin): ISO from ClinVar
- Ccl2 (C-C motif chemokine ligand 2): treatment, IDA PMID:23892052
- Ptgs2 (prostaglandin-endoperoxide synthase 2): IMP PMID:18646190
- Rnf43 (ring finger protein 43): exacerbates, ISO PMID:30884828
- Gstm1 (glutathione S-transferase mu 1): ISO PMID:15112335
- Trpa1 (transient receptor potential cation channel, subfamily A, member 1): IEP PMID:32764237
- Aire (autoimmune regulator): ISO from ClinVar PMID:25741868
- Trpv1 (transient receptor potential cation channel, subfamily V, member 1): IEP PMID:32764237
- Cblif (cobalamin binding intrinsic factor): IMP PMID:1097299
- Nfkbia (NFKB inhibitor alpha): treatment, IDA PMID:25335260
- Apoe (apolipoprotein E): ISO from ClinVar PMID:25741868
- Mir155 (microRNA 155): ISO PMID:29250766
- Arpc1b (actin related protein 2/3 complex, subunit 1B): ISO PMID:23292007
- Lama1 (laminin subunit alpha 1): ISO from ClinVar PMID:25741868
- Tnf (tumor necrosis factor): treatment, IDA PMID:25335260
- Ctla4 (cytotoxic T-lymphocyte-associated protein 4): ISO from ClinVar PMID:25741868
- Sin3a (SIN3 transcription regulator family member A): ISO from ClinVar
- Nod2 (nucleotide-binding oligomerization domain containing 2): ISO PMID:20230816
- Aicda (activation-induced cytidine deaminase): ISO PMID:18716662

Further genes annotated to more specific terms (22):
- Ptpn11 (protein tyrosine phosphatase, non-receptor type 11)
- Fgfr2 (fibroblast growth factor receptor 2)
- RT1-Db1 (RT1 class II, locus Db1)
- Gsr (glutathione-disulfide reductase)
- RT1-Bb (RT1 class II, locus Bb)
- Mir146a (microRNA 146a)
- Nfkb2 (nuclear factor kappa B subunit 2)
- Il5 (interleukin 5)
- Afg3l2 (AFG3 like matrix AAA peptidase subunit 2)
- Pth (parathyroid hormone)
- Nfkb1 (nuclear factor kappa B subunit 1)
- Il1b (interleukin 1 beta)
- Mir375 (microRNA 375)
- Atp4b (ATPase H+/K+ transporting subunit beta)
- Jak2 (Janus kinase 2)
- Trem1 (triggering receptor expressed on myeloid cells 1)
- Il6 (interleukin 6)
- Osmr (oncostatin M receptor)
- Nos2 (nitric oxide synthase 2)
- Gpx2 (glutathione peroxidase 2)
- Ccl26 (C-C motif chemokine ligand 26)
- Rel (REL proto-oncogene, NF-kB subunit)
